GO term: dynein complex binding
Species: Rattus norvegicus
Database: Gene Ontology annotations
Description: Binding to a dynein complex, a protein complex that contains two or three dynein heavy chains and several light chains, and has microtubule motor activity.
Identifier: GO:0070840
Parent terms: is a protein-containing complex binding
Aspect: molecular function
Evidence codes: IBA biological aspect of ancestor; IEA electronic annotation; ISO sequence orthology; ISS sequence or structural similarity

Genes annotated directly (6):
- Bicd1 (BICD cargo adaptor 1): enables, IEA; IBA; ISO
- Cenpf (centromere protein F): enables, IEA; IBA; ISO
- Dnaaf1 (dynein, axonemal, assembly factor 1): enables, ISS; IBA; ISO
- Dnaaf8 (dynein axonemal assembly factor 8): enables, IEA; ISS
- Fmr1 (fragile X messenger ribonucleoprotein 1): enables, ISS; ISO
- Smc3 (structural maintenance of chromosomes 3): enables, ISS; ISO

Genes annotated directly: enables, ISO (9):
Apc, Bcl2l11, Dctn6, Gpsm2, Gsk3b, Hdac6, Kash5, Katna1, Tpr

Genes annotated directly: enables, IEA; ISO (8):
- Atmin (ATM interactor)
- Bicd2 (BICD cargo adaptor 2)
- Katnb1 (katanin regulatory subunit B1)
- Numa1 (nuclear mitotic apparatus protein 1)
- Pafah1b1 (platelet-activating factor acetylhydrolase 1b, regulatory subunit 1)
- Ppp1r42 (protein phosphatase 1, regulatory subunit 42)
- Rab29 (RAB29, member RAS oncogene family)
- Snca (synuclein alpha)
